Organism: Homo sapiens
Source: miEAA, miRTarBase mature

microRNAs (1):
hsa-miR-335-5p

microRNA set: OPN1MW2
